CTCF_WERI-Rb-1_hg19_2 (part 1 of 3)
Homo sapiens, Harmonizome dataset ENCODE Transcription Factor Binding Site Profiles

Set type: transcription factor binding site profile
Association: gene-transcription factor binding site profile associations by binding of transcription factor near transcription start site of gene in cell line
Measurement: transcription factor DNA-binding by ChIP-seq

Genes (7007):
TSC1, ALG2, CFLAR-AS1, MIR4779, CEP162, TSSK3, CHD9, ADAMTS19, SNORD115-15, NLGN1, CEP126, KCNF1, RAB5IF, ABCA1, LRRC61, ADNP, SLC5A5, ARHGEF40, CREB3L1, MAN2A1, PPME1, MEF2D, CXCR3, FAM124A, CTSL,
CDC14A, SKIL, SHROOM1, SEMA3G, AP3M2, KLF5, NHSL3, RARS1, ADRA1A, TMED8, IWS1, VPS13D, UIMC1, RALGAPB, NPY1R, LMOD1, DGCR6, DCTPP1, UBE2D3, ZGRF1, CERS1, SPRR2F, STARD10, PRKCE, STUB1,
PIK3R2, TMEM266, ING2, PPP2R2A, SPRR1B, ADAMTS18, SLC52A1, GABRA2, HOXA5, BCS1L, SEMA6B, S1PR2, SOAT1, CFAP52, FIGN, VCL, IVD, VWC2, CCT3, AFP, TNFAIP3, GRIA2, USB1, APLF, RHOG,
GRM8, ASF1B, RAB8A, PPP2R5E, TIGD3, HEXIM2, CAMLG, ABT1, ZNF516, CPNE5, TMEM260, DNAJC6, RBFA, GRK4, EIF2B2, SPRED2, ATF1, ARHGDIA, LOC653486, POFUT4, GUSBP5, SNORD115-21, CBL, EXOC8, PLS3,
LONP1, TIMM8B, GPC6, MIR143, PRRX1, ZNF436-AS1, BTN2A3P, MMD2, GAL3ST4, COXFA4L3, CSNK2A2, MIR4784, KCNV2, ALG10B, TRAM2, PLXNA2, XPO7, EXOSC3, ZNF556, H2AC21, SPHK1, CRACR2A, UGGT2, MIR4290, NBPF10,
PCDHA11, TMEM230, DISP3, CXCL12, SNAR-H, TBC1D9B, HSDL1, AP1B1P1, NHLRC2, LINC02908, ARL8B, EXD3, LIG4, CRYZ, KCTD11, SLC16A2, SOD3, DAB1, PEAR1, FDX1, C1orf174, GDF5, FRAT2, MTSS1, ADAMTS1,
BPI, TRIL, SIPA1, MARS1, MYLIP, PHLDA2, RIPOR3, DEFB123, TPD52L2, LOC100505478, ACSL1, SEPTIN5, NMUR1, SMIM45, HNRNPH3, VKORC1, HOXA11, BCAM, PTPRS, TP53BP1, ADPRS, LRP12, NDUFA7, HOXA10, MOV10,
CNEP1R1, IQCN, HSPE1, FAM194C, CLTB, CYP4V2, XPO5, TXNRD3, TMEM217, RPS7P5, PAXBP1, ATP6V1G1, IRAK2, SMAGP, MBD1, HES6, LOC284865, PLPP6, CCDC24, RAD51D, C12orf42, COMMD8, APOBEC3B, SEPTIN12, PINK1,
AASDHPPT, PARP14, CCDC88B, CGN, COCH, LDB1, ZNF700, CNPY2, PRPSAP1, ANAPC1, DET1, MMP11, LOC728743, CLCN3, PINX1, PTPRK, MPV17, CNTN4, NDUFB11, PAG1, CAD, UHMK1, ANKRD18A, CST9, KCTD20,
KIZ, IMP3, SNORA64, CFAP206, LOC283731, RPL36A-HNRNPH2, ATP2B2, ISY1-RAB43, TBC1D22B, TMEM38A, CCDC85B, ESD, POLDIP3, CDC20B, ENKD1, SENP3-EIF4A1, LHFPL7, LOC100268168, WDFY3-AS2, KEAP1, MRPL42, TCAP, GCKR, MORF4L1, CRBN,
REEP4, STAMBP, PSMC3IP, MAGEL2, STPG1, EMC9, RFPL3, LASP1, ZC3HAV1, MEG3, RET, ACAP3, ZNF611, CRKL, CA14, LOC100499194, ZNF76, SSU72, QSER1, TBC1D14, INKA1, NBR1, PSMD9, ATG101, MS4A6E,
MEX3C, NPHS1, GYS1, NAXD, PPP1R3D, SLC25A24, PPAT, FBXL13, PSENEN, UGT1A5, SDHD, ZNF503, RASGEF1C, OSBP2, LACTB, TMBIM6, MST1P2, ARHGAP4, DRAXIN, FLJ25758, IL27RA, CCN2, METTL17, AQP3, ZNF622,
EFNB1, SUSD1, ANKRD20A4P, PDGFD, C12orf57, TCP11, LMBRD1, NECTIN2, CCND1, POLR3B, FAM225A, SRP9, ZSCAN23, BLOC1S5-TXNDC5, EIF4EBP3, HTR1E, TMEM14A, LIF, AKAP8L, BZW1, HSPE1-MOB4, DCUN1D4, MIDN, COX6C, DUSP12,
NFKB2, FOXS1, CTPS1, TYW1, TGFBR1, PPP4R1, ZAR1L, MTX1, BACC1, CALR, RUNX3, ACTR1A, NCOR1, CRPPA, QRFP, COL23A1, CACNA1B, PAICS, HERC5, ANK3, GGACT, CXCL3, AQP6, HELZ, GOLPH3,
CEACAM8, E2F1, CCDC90B, ZFHX3, ADAMTS2, NDUFAF3, ZNF436, ARL15, ANKRD13D, IRS2, TNFAIP8L2-SCNM1, SYT6, RAB13, SPRING1, SNX29P1, PCDH8, POU2F1, MPC1, PDZD7, LHX6, COP1, MRPS15, TIPARP-AS1, XPNPEP3, GOPC,
ZMYM5, APOO, BRD4, FRMPD1, KCNK9, ZNF425, RPL26L1, F2RL3, GPR108, SMIM13, GFI1, SLC26A6, POLR2J4, PCBD2, TMEM18, CMPK2, KMT2D, HMGCR, NUP43, PDLIM1, EP300, GUSBP4, IDS, TPRA1, HAX1,
HOXD13, CEP85, ABCA15P, PPP1R9B, FHIP2A, TPTE2P1, OSGIN1, LINC00235, STEAP1B, RHOV, PDCD6IP, POLM, RAB11FIP1, DENND1C, CC2D1B, DNAH7, KIFC3, GPHN, ANO6, S100A14, LOXL1, IL17RC, CEP70, KLHL20, ZC3H10,
ZSCAN21, INA, DBIL5P, STX11, ATXN7L1, LOC100132356, TCF7L1, TMEM33, RPL18A, IL12B, ALPL, MIR301B, ST6GALNAC2, ARSB, FGF1, MANSC1, ADAR, CLPSL2, EEA1, NPR2, TSPAN15, SYTL4, OAT, TMT1B, WBP4,
ISLR2, ANKHD1, SLC28A2, C2CD4A, KLHL27, ASIC1, GABRB1, SH2D2A, SPRR2B, SEPT5-GP1BB, UBE2Q1, MIR1180, WWOX, NDRG1, NOTUM, KIFAP3, ZNF462, ATP6AP1, HNRNPH1, MIF4GD, KIAA1143, SGPL1, SORT1, AMPH, SLITRK6,
LOC727710, DMRT3, DHFR, GJD2, CLN3, CLGN, PLPPR2, KCNT2, GRIN2D, GTPBP8, HES4, L2HGDH, OCIAD2, TRIO, SIX1, ITM2B, SMPDL3B, CSK, PDZD9, LINC01011, ARIH2, ADAMTSL4, SPMIP4, PLA2G12A, NEUROG2,
CXCL2, RNF25, RNF122, PPY2P, IL19, MIR126, MAP3K20, GPATCH2, CDKN2AIP, MAP3K6, NECTIN1, DRC2, ARL5C, KCNK15, SLC37A3, IMP4, TLCD3B, ALDH7A1, FAM204A, NDUFAF4, FOXD1, SPATA24, ADPRM, SOX21, SURF4,
RASEF, ATG16L1, CHEK1, GSTO1, ACBD6, ADAMTSL5, IFFO2, ASB12, YIF1A, SCARF2, ACHE, ITGB3, PPP6R2, CSDE1, MOB1B, METTL25, SAXO5, PPT1, C6orf120, CFAP418, CD83, CD58, SOS1, MIR4500HG, RNF112,
TMEM128, TMEM132E-DT, CCN1, MORF4L2, CATSPER2P1, HINT3, STON1, ALDOC, STARD7, RPL27, FUBP1, PPRC1, ZNF185, DDX20, BTF3L4, MRM1, ELAVL3, ZNF551, NEGR1, HADHB, TM7SF2, SAMD1, EZR, KIF26B, CAMK2B,
RIMS3, FAM222A, USP38, DCUN1D2, HAUS7, MCF2L-AS1, VPS72, PRKAG1, ANKRD63, CDC42EP4, GRIA1, KCNJ12, ZNF566, KLRG2, LINC00229, STYK1, ZNRF1, PIP4K2B, CNTNAP5, SH3RF1, BCL2L11, CRACDL, CTNND2, ECHDC2, MIR3158-1,
JPH1, PIGH, FLRT2, JRK, MYEOV, AP1AR, BHLHE41, SUOX, PXN, WDR75, NUP210P1, ELMOD1, FAM120A, MIR4690, ROMO1, RHOT2, RAVER2, PLEKHO2, CSMD3, CYTH3, NUP205, KATNAL2, ZBTB48, DPM3, HEATR6,
FLOT2, SCARNA11, CDKN2B-AS1, SUMF2, SIRT4, APOE, NUP153, N4BP2L2, DHRS4L1, LOC100289473, GPSM2, RILPL1, SLC25A42, DDX50, WARS1, PKN2, TMEM132E, TRIM3, GUSBP1, LURAP1L, IRAG1-AS1, SNRPD2, PRKAR2B, ADAMTS20, HAO2,
LOC100132352, CEBPG, ADAMTS9, BAG1, CLDN9, LPIN3, LAP3, MAZ, CCR10, DDX1, SPEF2, NUP214, PTPN11, ELL2, LINC02870, BARHL1, SCO2, TNFRSF10D, PKIG, CDC7, RBCK1, APAF1, MYO18A, LOC100506474, RPS15,
PIM2, ARK2N, ACER3, TADA2B, EVC2, TRIR, ATP5F1D, HDLBP, BOLA3-DT, RXFP3, BPGM, TTC3, ZNF438, LRRC4, JMJD1C, SLC33A2, CHGB, COL1A1, RMRP, BMF, PRICKLE2, TPGS1, RUBCNL, ZNF763, MIR1260B,
PPP1R14B, DIP2B, OC90, MYSM1, ANXA5, NADK, LOC100130987, SERBP1, CFAP90, CRNDE, SECISBP2, CDH23, SH2D3A, YPEL5, LBX1, CDK5R1, PREPL, PPP6C, PCNA, NME2, DNAAF1, RFT1, SCGB2A1, GATA6, MIR3614,
CNRIP1, EFCAB11, EDIL3, SFTPA1, OPN5, OCLN, GATAD1, TP53INP2, PYGM, PLEKHG4, API5, GJB4, ESR2, FUCA1, DAAM1, SLC27A6, SLC5A3, TM2D3, UBL4A, CDR2L, ISG20L2, UBE2E3, SMARCA5, SLC25A32, PFDN4,
CHRNA3, PTTG1IP, RPL32, POU6F1, FAM110A, PTK6, CEBPD, SCARNA16, FLJ21408, SLC18B1, IGFBP4, PTPRD, SLC32A1, SPIRE1, ELMO3, SNX18, BRMS1, MIF, CBX3, SHB, MRPL4, MIR942, CCDC137, SORCS2, ELP6,
MIR4686, CHAMP1, HNRNPA2B1, TTLL13, KCNC1, PIEZO1, TYW5, C16orf86, MIR124-3, NOL9, ARRDC3, CPEB3, TJP1, INTS10, OVOL2, ACOX1, TMEM39B, CAMK4, PRDM5, BRAT1, CNN3, RUVBL2, GOLGA8A, TLR6, ROR1,
HMGA1, PHF7, FBXL7, PAGR1, CCDC87, H19, GNB1L, FGF7, KLHL18, VPS25, PTPN18, CCNA2, MOSPD3, C1orf115, TMEM92, SHISAL2A, SNRPF, RANBP10, CHCHD10, BDNF, BRD10, TYW3, CFAP68, HRK, MKNK2,
LCTL, CPLX3, PNPLA7, NCAM2, ADAMTS17, MAP3K15, ATP5MJ, DCXR, NRF1, AAA1, TBC1D4, KRTAP10-7, NAA80, OCRL, RAX, ASB9P1, FAAP100, UNC13D, SUDS3, CKLF-CMTM1, LRP2, ARG2, MDP1, PES1, CASC2,
ISG20, PXK, RAD52, SCNN1A, USP27X, CRISPLD1, MIR567, PLPPR4, GPS2, TRIM11, LBH, LOC100133461, HOXA11-AS, SEC13, ZRANB3, ZNF616, PTHLH, GALNT14, WDR62, MRPL16, GATA4, YTHDF2, MIR4683, RIGI, ZNF687,
APOM, PRRC2C, PIAS3, SCAF8, MIR20A, PGBD2, GULP1, SLC4A2, RPL36A, FAM3C, LINC00487, UNC13B, INSR, FZD7, ADRA1B, EPHB6, B3GALT6, PRKCSH, EPHB3, C8G, STPG2, LOC339593, DEPP1, BAP1, RYR3,
FOXD2, SHISAL2B, TGFB2, ATM, MEAK7, AP4B1, ZNF18, PEX2, MIR708, PAN3, SCCPDH, FASTKD5, MIR4717, STRADB, DDX11, OXR1, BLCAP, ALS2CL, PIGP, RIN1, PGLYRP1, LHB, FANCC, ADAMTS15, INTS1,
ACIN1, BPTF, DTX4, LOC284837, TGM2, GFER, PPIL4, TRAPPC12, NAA50, LOC642236, LCN8, PLCD3, MC5R, DPH7, ANKRD17, MIR4665, TTYH1, STX16-NPEPL1, MRPL40, BORCS5, ETS2, PTBP3, PLK1, RELL2, PTH2R,
CYB5A, IGSF9, CELF5, GAMT, CCDC9B, LIPT1, NYAP1, SNORA61, SAMD3, FAR1, SPC24, CD2BP2, FA2H, MECR, KDM6B, POLR2H, BACE2, NIBAN2, FUT8, PSD3, SLC2A4, IRF9, NCR2, CUL5, ATP6V1D,
MPST, SLC13A3, TRIM65, GALNT4, ZNF761, MTHFS, KBTBD3, LOC728084, YJU2, FZD8, DSCAM-AS1, TMEM242, MDH2, TREML4, GDAP2, MELTF, ZNF594, THUMPD1, SLC60A1, PXYLP1, CMSS1, C2orf42, ERMN, MTIF3, SKOR1,
TSPAN17, GINS4, CATSPERD, RNPS1, MAFB, CEP170, ZBTB33, CDK13, SCD5, MYC, ZNF3, NXF1, MIR24-2, VAV3, METTL4, LRIF1, VPS13C, CALHM5, PLEKHA6, CAMKMT, NXT1, DEF8, CGB1, RELN, ZBED5,
MIR3654, RRP1B, OSBPL6, MIR7-2, PLAA, DPAGT1, RBBP5, GCH1, PPM1J, SOX4, DDHD1, CPNE2, NDUFV1, FAM90A10, PRDM9, KCNK13, DKC1, UBAC2, ZSCAN32, CDC14B, ATG3, DUSP3, CPT1C, ARMC10, CRYBG1,
SMAD2, MICAL2, HSF2BP, H2AC25, STIM2, CELSR1, ZNF804B, RAB11FIP5, ITGB8, DUSP4, NSFL1C, RNF207, SYMPK, CARMIL2, PRMT3, DEDD, BPHL, SEPTIN7, PABPC1L, MOXD1, SETDB2, PRR12, FAM184A, PER2, SIM1,
MLLT1, PCDHGA3, TBC1D3, CUX1, ACAD10, PDZRN4, TTC13, FAM201A, FAM241A, TNFRSF21, PPA1, PSMB4, FBXL15, KIF1A, ELN, PRKAA1, RASD1, HNRNPDL, CTPS2, ILF3, ZNF778, GRM1, PKNOX1, LOC100507194, STARD3NL,
GLRA1, OPCML, TMX4, TIMM44, NR2F2, PJA2, SNORA10, TOP2A, SEPHS2, CCBE1, ZNF559, ODF2L, COBL, GABPB2, FNDC3B, RAB11FIP2, TRRAP, PPFIA1, PLEKHB2, ETNPPL, SRC, PIERCE1, ZNF221, TCERG1L, HEBP1,
ZFYVE9, RCOR3, RNF144A, CMTM3, DOC2B, NEK1, GSDMB, PRR5, RAB3IP, EOGT, FLI1, LINC01550, HAPLN3, HSF1, OTUD7B, TMED5, ARHGAP19-SLIT1, RAP2A, EXTL3, AMBP, CDK18, MAN2A2, APBA2, KIAA1671, LZTS3,
EPAS1, CROCC, CCDC80, USP3, SRRM3, PYGO2, NDUFB6, RGS10, INPP5K, IFT140, KCND1, MRS2P2, XYLB, BAIAP2L1, PCDHA12, EID2B, MIR663A, ZDHHC12, ZDHHC6, ELK1, IL13RA2, SLC25A17, KRTAP10-11, C2CD4B, TMEM170B,
ANKRD50, LIMA1, OR2AE1, DTD1, RNF224, TUBE1, OR4N2, PSMD3, MCM3AP-AS1, PRDX1, U2AF2, JUND, GPR3, INS, LGI4, STX16, ISOC1, ATP6V0A1, NUDT22, CCDC150, FAM168A, DRC5, TMEM105, CYB5D1, ZNF280B,
PSAP, HEXIM1, C1R, EGR4, BASP1, DPF2, MIR2861, UBTD2, ASAP2, NDUFA6, CACNA1S, BICD1, RPP40, DNMT3A, RPS6KA1, DYNC2H1, LOC389765, STOML1, RPGR, TRPT1, GALT, RIMS1, ATP6V1F, MYOCD, MTRES1,
PCDHA1, BRWD1, EML3, WFDC6, PMS2P1, FBXO43, SYT7, EXD1, MIR33B, ANXA6, TPMT, FCHSD2, ZNF843, ALK, ABLIM3, STMN3, KATNBL1, PPM1N, RPS29, ARID5A, DRD3, HSD17B14, DZIP1L, PSTK, CT62,
F5, FLJ36777, RASD2, DNAAF9, MCM10, SYNRG, DNAJC22, POGLUT1, VTI1A, MYBBP1A, MIR4709, TBC1D25, UBE4B, TGFB1, FLJ42627, HES3, SMTN, NKD2, NME1-NME2, FAHD2B, ABCB8, DAAM2, SNORA14B, NFYA, CGRRF1,
MYL9, KLHL11, FHOD1, ITGAE, ADAMTS3, SDK2, SCAMP1, ELL, ABCG4, CARINH, MIR22, NDUFS7, CTDP1, B3GNT7, SLC25A44, CAMKK2, NPTXR, NTS, CFAP299, CCNE2, KDM1B, COPS7B, INTS7, HNRNPLL, CATIP,
INHBE, PIP5KL1, DUSP7, RCVRN, ZNF69, RBM17, DOP1B, MAPK9, NOL4, KAZALD1, FLJ42351, LIN7B, TMEM60, PGLYRP2, CASTOR1, LAMTOR2, PDCL3, NUF2, PLAUR, C2orf69, ATP8B2, LOC100128239, VPS4B, KHDC4, PRADC1,
NUDT8, CCDC127, ZBTB26, CDK20, HDGF, GMFB, HR, HSPA5, LYSET, PLK2, PFKFB2, TSPEAR-AS2, UGP2, COL11A1, MUCL3, CDC73, ECEL1P2, PGCKA1, PLCB3, LINC00254, BAZ2A, CPNE3, SRD5A3, EML5, TRAF3,
APBA3, PNPLA6, GRID2, ADCYAP1, CYP1B1, STX3, S100A1, DEPTOR, STAB1, FAIM2, AKAP1, GNAI3, BRWD1-AS1, TMBIM4, P3H1, LOC148413, CACNA1C, RPRML, MEIS2, TENT4A, NECAB2, MIR3155A, TRAF6, RREB1, NOM1,
ASB16, BFSP2, LMBR1L, PPL, MYCN, THAP3, UGDH, POFUT3, MYO15B, HAS2, PRPF38A, PCBP2, UBE3A, AMIGO3, GDNF, PPARD, EML1, CILP, CKLF, GADL1, PRELID1, DRD1, APPL2, MRPS27, AQP7,
EDN1, MTF1, TBC1D7, DPH1, PKIB, FCGBP, PTPN9, CCNF, DCTD, DGAT1, ANKRD24, CASK, L3MBTL1, TSC2, MXD1, DARS2, ATXN2, RPRM, SLC6A1, SLC26A5, QTRT1, ERP29, FSIP2, SLC6A17, ZNF540,
MTHFD2, RALGAPA1, NMB, SACK1D, ANXA2P2, RRP1, SLC2A10, FSCN2, ADCY2, MRGPRG, C1orf220, KIF20B, NXPH3, SAMD4A, PLOD2, CORO2A, CCDC38, CTHRC1, MTFR1L, PIPOX, ZNF572, STRA8, PDE1B, DPYSL4, ADAMTS14,
LRRTM1, LOC100288181, INTS8, STMN1, SRPX, CFAP97D1, CD22, NALF1, ODAD4, PLEKHH1, ZFTRAF1, SNX14, RMI1, JADE2, SOD1, TCAIM, KPTN, ZNF777, THOC2, AQR, ARSK, CRIM1, RHOJ, MIR1915, WWC2-AS2,
DESI1, ANKLE1, NCCRP1, KCTD15, MIR4466, DYM, OPTN, DYNLL2, CDC42SE1, CDHR1, LYPLAL1, SLC35C1, TCN2, MYO1F, KIFBP, SELENOS, DNAJC25-GNG10, GMIP, KHDC1, NUP50, SNORD54, MIR3913-2, LOC100287042, VSTM2A, SRGAP1,
SMS, SLC9A7, BARX2, ADORA1, CHST7, ALPK3, BNIP1, MIR4488, SH3YL1, REXO2, GATM, PLD5, NPTX2, CELSR2, SAXO4, MON1A, CDC42EP2, SLC10A3, WHRN, HMGN3, VSX1, ALG6, CCDC6, KIF3C, MFSD12,
SCGB1C1, PLEKHA7, HMGCLL1, TSLIG3B, LOC643923, GOLT1A, BACH2, ZNF589, PRDM16, SLC19A1, CAMTA2, CHRM1, ADM5, ARID1B, PCYT2, MAFA, STRA13, MRPS30, DNAAF11, HIC1, TBX3, FOXA3, PRSS50, DLX6, SMIM29,
LOC728752, PTPN23, SULF2, SLC25A45, CEBPA, ADPRHL1, M6PR, IPO7, COL27A1, DDX11L10, ZNF580, CYS1, RPL38, ATN1, RWDD4, GSTM1, GGT7, ADRA1D, BBS5, RBM3, TK2, PDE6B, RBM39, MIS18A, TPH2,
C1RL, PRSS33, HTRA4, BCLAF1, TBC1D24, CRTC3, KANK2, PANK1, PTPRJ, DECR2, ITLN1, TMPRSS9, KCNJ2, ISY1, B4GALNT1, ANKH, LRRC8D, CDC16, ALG3, GAB4, DLGAP3, ARV1, SGO2, FBN3, WDR18,
NME9, ACYP2, XKR6, CLSTN2, SRBD1, EARS2, FASN, PSG5, EIF4EBP1, IL27, PPIH, RBM45, PLEKHA2, TMEM114, MGC12916, ADAMTS7, FAM76A, KIF15, EGR2, FERMT2, BCAR3, TNFRSF9, SCN8A, ARHGEF3, ACAT1,
ULBP1, ADGRG6, EPHA4, TLR10, IPO8, NPAP1, RNF6, INPP5F, NFATC2, ATG13, RIPPLY2, ZSCAN12, PASK, PPM1G, EPHX3, GPR37, MS4A15, TNFSF12, JAG1, LOC730668, ATOH7, FBXO15, SLC35F2, STAT3, PRTG,
ZNF385A, CD164, ACAN, SYTL2, MASTL, RPS2, ENOSF1, APOL2, MTCH2, GREM2, RIT1, MYOD1, CT45A1, USF2, FAXC, ELAC2, E2F3, COPS3, UBR7, TUBB2A, PARP3, TEAD3, PNISR, PPP1R9A, DAPK1,
GPD2, AJAP1, RD3, TUG1, JMJD8, HEPACAM2, MAD2L1, MIR3196, HYAL3, GFM1, GABARAP, LIG3, USP20, PCDHB16, ZBBX, ADGRG7, CIB2, MFGE8, CTDSPL2, MIR3913-1, FITM2, GOLM1, TENM4, SFXN3, PAXBP1-AS1,
BTBD7, BLID, HPD, SRSF10, FAF2, ZKSCAN8, ADAP2, GALR2, HEBP2, KLHL35, STX2, NETO2, MIR3609, IL20, SEZ6L2, TMEFF2, CCR1, POLR2J2, LOC401463, MCHR1, PTPN6, KIAA1191, IGFBP6, SCAF11, WDR38,
ZMYND8, TOMM20L, TSC22D2, SSTR2, TRAPPC11, ADAM15, MIXL1, AXIN1, DLX2, OR7E91P, C11orf16, TIMM22, BCAP31, LRRC8C, PSG6, WDR73, SLC29A1, BATF2, RBPJ, ZNF202, TAAR9, ULK3, AGBL3, CYP51A1, TNFRSF14,
RNF144B, FAT4, ENDOD1, NSMCE1, KHK, ABR, CDC27, ZNF527, ZNF22, SEPTIN4, CREM, VWC2L, CETN4P, SLC27A2, SNX7, PLEKHA5, ASB8, MARCHF9, TMEM255A, HOXC5, SLC25A19, GDPD1, CD6, SIRAL2, MIR3191,
WIPF2, PLA2G2A, SLC23A3, RICTOR, ARL4A, MT1IP, CLDN11, IRX6, FRS2, ZNF684, MIR4697, PGLS, GRPR, C2CD2L, MACROD2, CLEC11A, PCNP, CDKN3, SNAI3, PCOLCE2, NUP98, IST1, EPOR, EFEMP1, SLC48A1,
FNDC3A, CNPPD1, KCNJ18, PDE9A, CAPN1, MIR4515, APOA1, ANO1, IRX5, H2AC4, DMAC2, MIR1224, CBS, ZC4H2, LRRFIP2, PUS7L, OR4N5, RNU5E-1, TEX55, SP9, SLC25A28, CSTF2, RPL10A, SLC29A2, CAPN15,
TMEM44, POLR2G, LOC100192426, TMEM14B, DEF6, MYO5A, C16orf95, ESAM, TWIST1, PDE4A, LINC00526, SNORA16A, POLH, APOA5, PCDHB5, MIR4801, C1QTNF12, TRIM46, TAF6L, ATXN3, TEX264, SMYD3, METTL25B, RPL9, GSN,
FBL, PRPF4, MIR3198-2, LCLAT1, ELOVL1, OR4S1, UBIAD1, DHRS13, TNNI2, VPS35L, ECEL1, PRICKLE1, USP12, NBPF1, UBE2G1, RRP9, VPS18, SKA2, MIR4792, SAE1, LSM6, LRP10, SEMA4B, ARMC12, TP53I11,
MIR4323, PNPLA4, SHISA2, TMEM63B, RCC2, HDAC3, PRKCB, EMSY, ZNF319, NMRAL1, DMRTA1, RNF150, GTF3C4, HTR7, MBOAT1, ACOT13, RRH, NUDCD3, MAML2, GAPVD1, COLGALT1, GREB1, RPRD1B, SNORD83B, ARFGAP2,
ARPC3, TSPOAP1, METTL23, ABCA2, PTPRE, RPLP0, TEX261, RAI1, RASGRP1, LRATD1, ZDHHC18, LSM14B, CFAP92, CLCF1, NTRK2, GCHFR, CALB2, RRAGD, RAB43, IL6, DENND4B, HYCC1, RTN3, CCL27, SERINC1,
FRA10AC1, SLC4A9, TMEM95, WDR74, LINC00207, TAFA4, CPSF7, TMEM216, ANGPT1, GBA1LP, KEL, DNM2, TBX18, PTPRCAP, CPLANE2, MIR3960, GPR160, ZNF670-ZNF695, ZNF674, MRPL51, NUDCD2, LINC01600, SLC17A5, SYS1-DBNDD2, FXR2,
MIR17HG, LPCAT2, ZNF337, VMA22, CYP26C1, GID4, ITGA8, PELI3, FAM199X, NEFM, NCKIPSD, ESRP1, NOB1, DHX35, TMEM51, PKP4, PLXNC1, SEPTIN7P2, PDXK, GALNT18, DACT3, SHTN1, SPAG1, TMEM102, MIR26A1,
FAM234B, DKK2, MIR4649, CNPY1, OARD1, HCRTR1, INTS3, ZBTB7B, DNPEP, SLC36A1, BOD1, ZEB2, SLIT1, TRIP10, DEFB132, HPGD, NPAS2, C1QC, NSA2, LGR6, CEACAM6, KLHL21, SCARNA20, ACSL3, MCF2L2,
MARCHF5, RAB31, GTSE1, ZNF20, IER5L, CACNA1H, PCID2, ACER2, YKT6, PALM, ZDHHC22, LCE3A, YWHAH, FIBCD1, ZBTB45, CXXC1, PELI1, MIR4712, MMP17, DMXL2, ECE2, FRMD4B, RGS4, TFAM, TMEM158,
RAB33B, FBN1, SETDB1, GGA3, IGF1R, TMEM26, NSMCE4A, WSCD1, ZNF829, CAPNS1, KRT8P41, OLIG2, KCNQ3, RASSF5, AKR1B15, PAGE1, SAMD5, RAP1GAP, UBE2L6, ZNF442, KIF1B, ING1, FABP6, AJUBA, CBLL1,
LOC100129620, MAP3K10, MRPS6, TUBB4A, PRUNE1, GAS2L1, MAGED1, VDR, MIR18A, SLC25A22, OCA2, MSTO2P, MRPL30, RPL36, TERC, LRRC45, SNORD89, PTH1R, RBM12B, ZNF548, DDIAS, DCAF5, COG2, LRIG3, CTSO,
AJM1, LARP7, EMP2, GH1, CD2AP, HBEGF, LYPD2, LOC284632, PLAU, ACSS2, POPDC1-AS1, FAM131C, ADCYAP1R1, BLOC1S4, TRMT2A, KCNQ1DN, CIZ1, FMNL3, PIKFYVE, ZNF783, NKAIN2, SYNM, PER3, TCAF1, HAPLN2,
FAM20C, SNAPC5, AMDHD1, ADAM22, NCBP1, LPAR1, CAB39, SLC34A1, UBE2K, CENPB, SETD1A, CCDC88C, KIRREL3-AS3, DAPK2, ADRM1, LHFPL2, EPOP, SLC6A6, KLHL22, HTR3A, FAM86C2P, DLL4, MTDH, KCNJ5-AS1, MARF1,
STAG3L4, SAAL1, HIBCH, ISCU, FBXO33, PGAP2, ZNF48, PAK1, ZNF180, WAPL, ANKRD18B, LCN12, PDZRN3, SNORD42A, CTDNEP1, GREB1L, TCF7, ARRB1, RBL1, GLRX2, HOXB8, ZNF252P-AS1, ITLN2, MARCHF3, ZBTB21,
GNPDA1, UNKL, TAF10, SRSF4, LOC100505549, ARL2, ADRA2B, COA6, ANKRD36B, TNFSF13B, LOC100507577, IFT46, SLC25A5, LOC285626, NDE1, DCAF13, RAD51L3-RFFL, ZNF274, PUSL1, SLC35B2, ST8SIA2, CLDN1, FAM217B, PRAF2, NUS1,
MDN1, TFB2M, CCNDBP1, MSI1, DOCK10, RPAP3, C3orf70, MATN4, SLC22A4, CD47, TLR5, LRRC36, RBPMS, MIR4318, NIPSNAP2, RNF123, RTP3, MIR548Q, CDK17, SLCO3A1, ZBTB8B, GBA3, MIR3131, DLX1, ZSWIM6,
PSD, CRHBP, NOTCH2NLA, MICALL1, PTP4A2, H4C5, SRCIN1, MAGEF1, INSRR, TRERF1, CASP3, TAFA5, TACR1, RAB6A, LETM2, ATP2A1, MIR3663, MSLN, NAT10, MEST, POLG2, MCM3AP, DLL3, PCSK2, CYP2D6,
INE1, DUSP11, KCNA4, ZSCAN10, COL26A1, PRDM1, RNF41, RNF215, PAK6, ANKRD33B, PRKAR1A, ZMYM2, MUS81, IFI6, MRAS, HINT1, NIPBL, TK1, BASP1-AS1, ADGRG3, CBLN1, TRIB1, USP2, CEP57, MEGF8,
VSTM2L, ATP6V0CP3, ZNF607, SAMD10, H2AZ2, TIPE2, MYORG, LPIN1, BMP2K, VEZT, PPIL6, KIAA0232, RP9P, GALNT9, ADCK1, LRRC49, FBXO41, FRS3, HMMR, IGBP1, LTBP2, ZNF582, MBD6, HHIP, ZRANB2,
NDRG4, ANKRA2, THOC5, CATSPERG, FBLN1, ERCC6L2-AS1, SPECC1, VPS4A, PRPF38B, FXN, ZNF706, COQ10B, CFAP251, PCSK7, DYRK2, NRG1, ERC1, ARSA, SOX17, TIGD4, C6orf89, MTTP, POLR2C, SLC25A4, ZNF398,
EBF2, KIF12, SLC9A8, DCTN6, IFT25, SNRPE, APOBEC3F, RUFY4, MT1X, PFN3, UGCG, DPY30, GDF15, C19orf12, TMED3, MSRB3, OR51B5, TOR1AIP1, SLC25A37, AP5S1, FAM174B, LOC729609, HAUS1, PTBP1, FEN1,
APBB2, RRP8, BOD1L1, MZT2B, ATP5MC1, VPS37A, SNX17, LOC648691, TRIM16, LOC100128164, BCAT1, OGFRL1, ADCK5, SLC12A2, CCDC144BP, DDOST, DALRD3, GBA1, NFE2L2, GLI1, TCEAL1, CHST14, INCA1, SAMD15, PGD
